microRNA set: SYNPO2L
Species: Homo sapiens
Database: miEAA, NPInter mature

microRNAs (15):
hsa-miR-130a-3p, hsa-miR-130b-3p, hsa-miR-193a-3p, hsa-miR-1972, hsa-miR-19a-3p, hsa-miR-19b-1-5p, hsa-miR-2114-3p, hsa-miR-301a-3p, hsa-miR-301b-3p, hsa-miR-3135a, hsa-miR-3153, hsa-miR-331-3p, hsa-miR-4295, hsa-miR-454-3p, hsa-miR-550a-5p
